Organism: Mus musculus
Source: miEAA, miRTarBase mature

microRNAs (7):
mmu-miR-150-5p mmu-miR-181a-5p mmu-miR-290a-5p mmu-miR-292a-5p mmu-miR-3110-5p mmu-miR-5125 mmu-miR-5127

microRNA set: Rab27b
